Organism: Homo sapiens
Source: Enrichr library DepMap CRISPR GeneDependency CellLines 2023
Set type: genes whose CRISPR knockout reduces the fitness of a cancer cell line
Resource: https://depmap.org/

Genes (492):
RPIA, AK2, POLR3D, DHODH, GPI, ATXN10, BSCL2, RTL8C, FARS2, BTBD17, GAN, SMARCD1, SPMAP1, HSPA13, PLAA, AUP1, PARS2, BCAN, ENDOV, BARD1, SMC1B, ZC3H10, KRTAP4-3, PGP, EMC4,
MMGT1, DAXX, ABHD17A, CAD, ITGA4, TIMM8A, SPIC, ITPK1, PIAS1, IPPK, UBE2K, ALG12, CELF1, CHD1, AGAP9, SPICE1, PPP5C, RHOA, NIPBL, TRMT10C, KATNB1, VPS29, LENG1, CD2BP2, IMMT,
EP300, NUP35, PPCDC, LGALS7B, PRCC, PRAMEF18, PPA2, SCYL1, KDM8, METTL1, TCTN2, KXD1, EDC4, SOX9, SRD5A3, ITGAV, CAMLG, BCS1L, AP3S1, UNC50, WARS2, WDR83OS, CCDC12, CNOT7, MTHFD2,
SUZ12, TNS3, DLST, PKN2, REV1, RBM10, GNPNAT1, MRPL50, EMC2, NPEPPS, MSL1, XRCC1, STT3A, GNG3, PSTK, KIF22, DUSP4, FPGS, ENO1, SREK1IP1, HEMK2, SOFU1, COX6B1, PSMG1, SAP130,
COX5B, CDC42EP2, TOP3B, PDS5A, MRPL15, PPIH, CXCL2, ESCO2, MAFG, TMEM230, RBM34, MRPS6, TENT4B, BPGM, KCTD10, SLC25A18, CDK6, PDGFRA, FBXO2, ESRRA, MAFF, GLIPR1L1, PPP1R1A, UMPS, UBE2A,
GIGYF2, FKBP1A, C9orf78, SLC4A7, H1-2, RMND5A, RANBP3, RABL2A, DLD, CAST, POTEF, PPM1N, HOXA11, NDUFA6, PAQR6, MT2A, JMJD6, MITF, CD276, RAD54L2, DHRS3, COX11, UCHL5, BRD2, GTF2H5,
RBM12B, MAP2K1, SP6, FZR1, EMC1, RMI2, NFRKB, VPS45, AIFM1, FIGNL1, JUN, DSCC1, COASY, NISCH, PPME1, WDR26, SMPD4, PEA15, HSPA14, LARS2, NDUFA13, PGM3, DPY19L2, IFRD2, UBIAD1,
UXS1, NMNAT1, HJV, CHCHD3, UGGT2, CLCC1, ZEB2, ZBTB7A, EIF5B, LSM14A, FERMT2, SUCLG1, DNAJB6, SEPHS2, DPM2, LIAS, TEDC2, ATP5MG, ACVR1C, FANCM, MRPL14, SLC2A1, CRTAM, WASHC2C, H2AC7,
SOWAHC, CHLSN, SLC7A1, ARPP19, UBE2S, ITGB1, TPK1, MED10, TRIM28, SPTSSA, RBM15, NDUFS3, AHR, NAMPT, UFM1, OLFML3, RNASEH2A, ARMC5, MED15, RPP25L, TEN1, CCNC, MATR3, RNF40, FAF2,
NSMCE2, HNRNPA2B1, MKRN1, H3C4, GET4, LCE3A, TSLIG3B, ZDHHC11, UBE2G2, GABRA5, MTMR6, RICTOR, AAAS, TAFAZZIN, TMEM165, TNFRSF8, PCDHA2, SLC39A1, DET1, THRAP3, PIK3R4, SLC25A41, SETD1B, SMARCA4, GCSH,
CYC1, USP32, MIB1, TXNL1, MAPK3, PNMA1, PEX5L, MED7, LIG1, HUS1, CASC3, MTHFD1L, ELOA, ZNF593, GET1, SLC7A5, UBA6, TFAP2C, UFL1, ADAT3, ECHDC2, FCHO2, PTP4A2, DERL2, PLEKHG6,
STK40, UBA5, COQ2, ADSS2, VCPIP1, COX4I1, MCMBP, CARM1, GLTP, CDS2, NDUFS2, ZNF491, E2F1, LYZL6, ORC3, MZT2A, KPNA4, TOMM70, SLIRP, LARP1, TNNT2, NSMCE1, ARNT, PPM1G, COG4,
SOX10, LRRC10B, NME2, KLF5, H2BC26, MON2, HARS2, GLRX5, TFPT, BNIP5, RNF168, RASA4, TOR1AIP2, DOLK, PGLS, PDCL, BBIP1, MYOM3, HEATR3, COG2, RAB1A, ZDHHC20, SSH1, KIFBP, FOXO3B,
WDR73, MRPS27, PPP6C, BNIP3, ATIC, LLPH, CENPP, MRM2, APEX2, C19orf25, PGBDF, TRAPPC13, CDK5RAP3, LRRC37A3, FAAP20, COA7, MTERF3, INPP4A, WAPL, PUM1, RSPH9, MRPS9, KCNK12, SLC23A3, GUCA2A,
ATG14, APPL1, GPX8, PNKP, KEAP1, MRPS30, DDX1, TRIM61, TIPRL, RILP, CTDNEP1, FAM50A, TMEM41B, TUBA1A, CADM4, MRPS25, SLC38A2, OR4K1, TSC22D2, SYNCRIP, KRT80, H2BC17, POT1, TMEM92, SGCE,
ICE2, PPP6R3, RPUSD4, SERINC4, SETD2, SCRT1, NFATC2IP, GATAD2B, TAPT1, FLYWCH1, MIPEP, RHBDF1, HSD17B10, ATG12, C17orf58, MRPL17, GJA3, ABHD11, RBSN, YTHDF2, GART, RCC1L, MRPL20, FDX1, AMY2A,
DNAJC13, COQ5, H3C11, YEATS2, RPL41, BAMBI, TAF5L, SVBP, XPO4, ANKRD52, ZNF236, MAPK1, SPAG5, EPC2, RSAD1, NR2C2AP, VMA21, CDKN1B, STXBP3, SLC25A22, SERP1, LAGE3, HAP1, BTAF1, SHLD2,
RARS2, SEC62, MRPS18B, PRRC2A, PHF23, UGP2, PDCD5, USP14, GLRX3, SCAF4, TXNRD1, NXT1, SHMT2, BRAF, VEZT, CRTAC1, CLDN19, PPCS, CTXN1, ILK, IMPDH2, C18ORF21, TPRKB, OR8A1, NFE2L3,
PTK2, VEZF1, MAPK1IP1L, FIS1, MECR, AHCYL1, AGAP2, TKT, MAST1, PCM1, CHKA, DPY30, ARF1, SCN1B, PITRM1, ERCC6L, KRTAP10-9, HSP90AB1, SLC3A2, UBB, MRPS35, SLF1, POLR1G, PDXK, XAGE3,
POLG2, LMNA, HAPLN2, CUL2, EPOP, ZFC3H1, BAP1, ZNF143, ATRX, MRPL48, SPAG4, POC1A, SEPSECS, COX18, GIGYF1, GLS, IREB2

Gene list: COLO-800
